Organism: Mus musculus
Source: Alliance of Genome Resources disease annotations
Evidence codes: IEA electronic annotation

Associated genes (3):
- Cat (catalase): marker via orthology, IEA based on CAT (Hsa)
- Ctss (cathepsin S): marker via orthology, IEA based on CTSS (Hsa)
- Hnrnpk (heterogeneous nuclear ribonucleoprotein K): implicated via orthology, IEA based on HNRNPK (Hsa)

Further genes annotated to more specific terms (2):
Cenpc1, Fbn1

Disease: Raynaud disease
A peripheral vascular disease that is characterized by bilateral Raynaud phenomenon, the abrupt onset of digital paleness or cyanosis in response to cold exposure or stress.
Identifier: DOID:10300
Synonyms: hereditary cold fingers; Raynaud's disease; Raynaud's syndrome; Raynaud phenomenon; Raynauds disease
Parent terms: is a peripheral vascular disease
Child terms with annotated genes: CREST syndrome (2)
